Disease: polydactyly
Species: Drosophila melanogaster
Database: Alliance of Genome Resources disease annotations
Description: A physical disorder that is characterized by the presence of more than five fingers per hand or five toes per foot.
Identifier: DOID:1148
Synonyms: hyperdactyly; polydactylia; polydactylias; polydactylies; polydactylism
Parent terms: is a physical disorder; is a Congenital Limb Deformities
Child terms with annotated genes: asphyxiating thoracic dystrophy (15); hydrolethalus syndrome (2); Desbuquois dysplasia (2); Meckel syndrome 4 (1); Culler-Jones syndrome (1); holoprosencephaly 9 (1); hypoplastic or aplastic tibia with polydactyly (2); syndactyly type 4 (2); Preaxial Polydactyly (3); Pallister-Hall syndrome (1)
Evidence codes: IEA electronic annotation

Associated genes (5):
- Max (Max): implicated via orthology, IEA based on MAX (Hsa)
- Fam92 (Fam92): implicated via orthology, IEA based on Cibar1 (Mmu)
- ci (cubitus interruptus): implicated via orthology, IEA based on GLI3 (Hsa)
- hh (hedgehog): implicated via orthology, IEA based on SHH (Hsa)
- CG4820 (uncharacterized protein): implicated via orthology, IEA based on Zbtb16 (Rno)

Further genes annotated to more specific terms (21):
bnl, btv, Cep290, CG15701, CG3769, CG5276, CG5359, CG7276, cos, Etl1, Hyls1, IFT43, IFT52, in, lili, Oseg2, Oseg4, Oseg5, Oseg6, oxt, rempA
